PHACTR2 (Homo sapiens): relations recorded in curated interaction databases

PHACTR2 interacts with ACTA2 (IntAct/BioGRID) [PMID 28514442, 33961781]; ACTB (IntAct/BioGRID) [PMID 28514442, 33961781, 34079125, 35271311]; ACTBL2 (IntAct/BioGRID) [PMID 28514442, 33961781]; ACTC1 (IntAct/BioGRID) [PMID 28514442, 30890647, 33961781]; ACTG1 (BioGRID) [PMID 35271311]; APEX1 (BioGRID) [PMID 28986522]; BCL7A (IntAct/BioGRID) [PMID 28514442, 33961781]; BCL7C (IntAct/BioGRID) [PMID 28514442, 33961781]; CDH1 (BioGRID) [PMID 25468996]; CRK (IntAct) [PMID 17474147]; ELAVL1 (BioGRID) [PMID 19322201]; GRB2 (IntAct) [PMID 17474147]; H2BC9 (IntAct/BioGRID) [PMID 30021884]; KCNK3 (IntAct) [PMID 36012204]; KRAS (BioGRID) [PMID 34079125]; NCK1 (IntAct) [PMID 17474147]; PIK3R1 (IntAct) [PMID 17474147]; PLCG1 (IntAct) [PMID 17474147]; POTEI (IntAct/BioGRID) [PMID 28514442, 33961781]; PRPF19 (BioGRID) [PMID 35831314]; RHOB (BioGRID) [PMID 34079125]; RNF40 (BioGRID) [PMID 35831314]; RUFY1 (BioGRID) [PMID 35831314]; SRC (IntAct) [PMID 17474147]; TCEAL4 (BioGRID) [PMID 35831314].
PHACTR2 interacts with TMOD3 (IntAct/BioGRID) [PMID 28514442, 33961781]; TRIM25 (BioGRID) [PMID 29117863]; VIRMA (BioGRID) [PMID 29507755]; YWHAG (IntAct/BioGRID) [PMID 28514442, 33961781, 36931259]; YWHAH (IntAct/BioGRID) [PMID 28514442, 33961781, 36931259]; YWHAQ (IntAct/BioGRID) [PMID 36931259].